Organism: Homo sapiens
Source: DisGeNET, curated associations
Class: Neoplastic Process

Associated genes (9):
- PTEN (phosphatase and tensin homolog): score 1.00; CTD, GENOMICS_ENGLAND, ORPHANET, UNIPROT; 36 papers
- SDHB (succinate dehydrogenase complex iron sulfur subunit B): score 0.45; ORPHANET; 0 papers
- PIK3CA (phosphatidylinositol-4,5-bisphosphate 3-kinase catalytic subunit alpha): score 0.43; ORPHANET; 1 papers
- KLLN (killin, p53 regulated DNA replication inhibitor): score 0.37; ORPHANET; 1 papers
- AKT1 (AKT serine/threonine kinase 1): score 0.33; ORPHANET; 1 papers
- SDHD (succinate dehydrogenase complex subunit D): score 0.32; ORPHANET; 0 papers
- SEC23B (SEC23 homolog B, COPII component): score 0.32; ORPHANET; 1 papers
- FGFR2 (fibroblast growth factor receptor 2): score 0.30; CTD; 1 papers
- SDHC (succinate dehydrogenase complex subunit C): score 0.30; ORPHANET; 1 papers

Disease: Hamartoma Syndrome, Multiple
UMLS: C0018553
